increased heart right ventricle weight
Rattus norvegicus, Rat Genome Database, Mammalian Phenotype annotations

greater than average weight of the right ventricle compared to the average

Identifier: MP:0003913
Synonyms: increased right ventricle weight
Parent terms: is a increased heart right ventricle size; is a abnormal heart right ventricle weight

Genes whose perturbation gives this phenotype (1):
- Ddah1 (dimethylarginine dimethylaminohydrolase 1): PMID:31402164
